# KP-2

Organism: Homo sapiens
Source: Harmonizome dataset Sanger Dependency Map Cancer Cell Line Proteomics
Set type: cell line
Association: gene-cell line associations by differential expression of genes across cell lines
Measurement: protein expression by mass spectrometry

cell line derived from Pancreatic Carcinoma Tumour (Cell Model Passports, SIDM00582)

Higher abundance (100):
- MPRIP (myosin phosphatase Rho interacting protein)
- ZNF185 (zinc finger protein 185 with LIM domain)
- KIAA1671 (KIAA1671)
- PEG10 (paternally expressed 10)
- TECR (trans-2,3-enoyl-CoA reductase)
- IRF2BP1 (interferon regulatory factor 2 binding protein 1)
- HNRNPA2B1 (heterogeneous nuclear ribonucleoprotein A2/B1)
- NNMT (nicotinamide N-methyltransferase)
- NME6 (NME/NM23 nucleoside diphosphate kinase 6)
- TAF9B (TATA-box binding protein associated factor 9b)
- SLC2A1 (solute carrier family 2 member 1)
- HMGCR (3-hydroxy-3-methylglutaryl-CoA reductase)
- TMLHE (trimethyllysine hydroxylase, epsilon)
- UBAC2 (UBA domain containing 2)
- DLG1 (discs large MAGUK scaffold protein 1)
- ITGA6 (integrin subunit alpha 6)
- RBM22 (RNA binding motif protein 22)
- SLC35E1 (solute carrier family 35 member E1)
- EXOC1 (exocyst complex component 1)
- SPTA1 (spectrin alpha, erythrocytic 1)
- UBE2Q1 (ubiquitin conjugating enzyme E2 Q1)
- PACS1 (phosphofurin acidic cluster sorting protein 1)
- ACTA1 (actin alpha 1, skeletal muscle)
- POLA1 (DNA polymerase alpha 1, catalytic subunit)
- EFNB2 (ephrin B2)
- PICALM (phosphatidylinositol binding clathrin assembly protein)
- GPRC5A (G protein-coupled receptor class C group 5 member A)
- SERPINB2 (serpin family B member 2)
- ABHD12 (abhydrolase domain containing 12, lysophospholipase)
- TXN2 (thioredoxin 2)
- SLC75A1 (solute carrier family 75 member 1)
- OFD1 (OFD1 centriole and centriolar satellite protein)
- EVPL (envoplakin)
- SLC29A2 (solute carrier family 29 member 2)
- STIM1 (stromal interaction molecule 1)
- MTRF1 (mitochondrial translation release factor 1)
- TPM2 (tropomyosin 2)
- ACTBL2 (actin beta like 2)
- SUN5 (Sad1 and UNC84 domain containing 5)
- SLC6A16 (solute carrier family 6 member 16)
- SVIL (supervillin)
- BAD (BCL2 associated agonist of cell death)
- NR3C1 (nuclear receptor subfamily 3 group C member 1)
- CFAP20 (cilia and flagella associated protein 20)
- VWA8 (von Willebrand factor A domain containing 8)
- C2CD5 (C2 calcium dependent domain containing 5)
- CLTB (clathrin light chain B)
- JAK1 (Janus kinase 1)
- EHBP1 (EH domain binding protein 1)
- GIPC1 (GIPC PDZ domain containing family member 1)
- GPC1 (glypican 1)
- CD38 (CD38 molecule)
- ALAS1 (5'-aminolevulinate synthase 1)
- ZWILCH (zwilch kinetochore protein)
- ERGIC1 (endoplasmic reticulum-golgi intermediate compartment 1)
- H2AC3P (H2A clustered histone 3, pseudogene)
- ZNF316 (zinc finger protein 316)
- ECE1 (endothelin converting enzyme 1)
- TPM1 (tropomyosin 1)
- DCP1A (decapping mRNA 1A)
- FLNB (filamin B)
- CHD1 (chromodomain helicase DNA binding protein 1)
- CAPZB (capping actin protein of muscle Z-line subunit beta)
- BAZ1A (bromodomain adjacent to zinc finger domain 1A)
- PDXP (pyridoxal phosphatase)
- MMS19 (MMS19 cytosolic iron-sulfur assembly component)
- PFKM (phosphofructokinase, muscle)
- PCDH1 (protocadherin 1)
- NLRX1 (NLR family member X1)
- SLIT1 (slit guidance ligand 1)
- CD109 (CD109 molecule)
- FAR1 (fatty acyl-CoA reductase 1)
- HYOU1 (hypoxia up-regulated 1)
- CAPZA1 (capping actin protein of muscle Z-line subunit alpha 1)
- COL1A2 (collagen type I alpha 2 chain)
- NEO1 (neogenin 1)
- SDC1 (syndecan 1)
- TAF5 (TATA-box binding protein associated factor 5)
- ANLN (anillin, actin binding protein)
- RBM42 (RNA binding motif protein 42)
- OAT (ornithine aminotransferase)
- ADD3 (adducin 3)
- RAB35 (RAB35, member RAS oncogene family)
- FUT8 (fucosyltransferase 8)
- BAIAP2 (BAR/IMD domain containing adaptor protein 2)
- MRPL57 (mitochondrial ribosomal protein L57)
- SETD2 (SET domain containing 2, histone lysine methyltransferase)
- ABCC6 (ATP binding cassette subfamily C member 6)
- DENND2A (DENN domain containing 2A)
- NUF2 (NUF2 component of NDC80 kinetochore complex)
- PHF10 (PHD finger protein 10)
- SLU7 (spliceosome associated SLU7)
- PPP4R2 (protein phosphatase 4 regulatory subunit 2)
- BCL9L (BCL9 like)
- SCEL (sciellin)
- SLC23A3 (solute carrier family 23 member 3)
- PPL (periplakin)
- UMPS (uridine monophosphate synthetase)
- ITGB4 (integrin subunit beta 4)
- METTL15 (methyltransferase 15, mitochondrial 12S rRNA N4-cytidine)

Lower abundance (100):
ACP1, ADGB, AKT1S1, ARHGEF12, ARPIN, ATP6V1C1, ATPAF1, AURKA, BASP1, CDC40, CDK9, CEACAM1, CHPF, CIT, COMMD3, COPS2, COX19, CTDSP1, DHRS11, DHX38, ECHDC1, EIF3L, EMC6, ERI3, ERN2,
FLJ31662, GOLGA3, HELZ, HESX1, HNRNPA1, HOOK3, HSDL1, HSPA4L, IGBP1, INPP5F, LDHB, LTV1, MAPK15, MARK2, MED25, MROH6, MTPAP, MYL6B, NDFIP2, NDRG1, NDUFA10, NDUFA13, NDUFA2, NDUFA5, NDUFB2,
NDUFB4, NDUFS1, NDUFS3, NDUFS6, NDUFS7, NDUFS8, NDUFV1, NDUFV2, NTF3, NTMT1, PARP4, PCF11, PGM3, PIKFYVE, PLSCR3, POLR2D, POLR2I, POP7, PPM1B, PRADC1, PRKAA1, PRPF31, PTK2B, RAI1, RPF2,
RPL36AL, RTTN, SACK1B, SNAPIN, SNX3, STRBP, SYNCRIP, TERF2, THOC5, TIMM10, TIMP2, TMED5, TRIM59, TSNAX, TSSC4, TXNL1, USP28, USP29, UTP20, WASL, WRAP73, YTHDF1, YTHDF3, ZC3HC1, ZNF598

Link: https://cellmodelpassports.sanger.ac.uk/passports/SIDM00582
